# Simple syndactyly of fingers - first web

Organism: Homo sapiens
Source: DisGeNET, all sources
Class: Congenital Abnormality

Score 0.1 to 0.3 (9):
GPC4, FGF10, FGFR3, FGFR2, GPC3, LRP4, PITX1, SOST, WDPCP

UMLS: C0432055
